Set: SMAD protein signal transduction (GO:0060395)
Species: Drosophila melanogaster
Database: FlyEnrichr library GO Biological Process GeneRIF Predicted zscore
Set type: genes predicted for the term from their co-expression with genes already linked to it

Genes (30):
ADD1, ago, alpha-Cat, Cbp80, Chro, ck, Cp190, CtBP, dlp, ed, egg, Eph, Ephrin, fz, IKKepsilon, Inx2, l(2)gl, mav, mbt, N, pea, Prp40, Ptp69D, pzg, Sfmbt,
shg, smo, Spt6, Top2, Utx
